Organism: Mus musculus
Source: Alliance of Genome Resources disease annotations
Evidence codes: IEA electronic annotation; TAS traceable author statement

Associated genes (9):
- Clpb (ClpB caseinolytic peptidase B): implicated via orthology, IEA based on CLPB (Hsa)
- Copz1 (coatomer protein complex, subunit zeta 1): implicated via orthology, IEA based on COPZ1 (Hsa)
- Csf3r (colony stimulating factor 3 receptor): marker via orthology, IEA based on CSF3R (Hsa) | implicated via orthology, IEA based on csf3r (Dre); IEA based on CSF3R (Hsa)
- Dbf4 (DBF4 zinc finger): implicated via orthology, IEA based on DBF4 (Sce)
- Elane (elastase, neutrophil expressed): marker via orthology, IEA based on ELANE (Hsa)
- Gfi1 (growth factor independent 1 transcription repressor): implicated, TAS (Gfi1<Gen>) PMID:22393124
- Hax1 (HCLS1 associated X-1): implicated via orthology, IEA based on hax1 (Dre)
- Sec61a1 (SEC61 translocon subunit alpha 1): implicated via orthology, IEA based on SEC61A1 (Hsa)
- Srp68 (signal recognition particle 68): implicated via orthology, IEA based on SRP68 (Hsa)

Further genes annotated to more specific terms (8):
Cxcr2 G6pc3 Jagn1 Srp54a Srp54b Srp54c Vps45 Was

Disease: severe congenital neutropenia
A neutropenia characterized by a maturation arrest of granulopoiesis at the level or promyelocytes and early onset of severe bacterial infections.
Identifier: DOID:0050590
Synonyms: congenital neutropenia; primary neutropenia; severe infantile genetic agranulocytosis; severe infantile genetic neutropenia
Parent terms: is a physical disorder; is a neutropenia
Child terms with annotated genes: severe congenital neutropenia 13 (1); X-linked severe congenital neutropenia (1); severe congenital neutropenia 7 (1); autosomal dominant severe congenital neutropenia (5); severe congenital neutropenia 5 (1); severe congenital neutropenia 3 (1); severe congenital neutropenia 6 (1); severe congenital neutropenia 4 (1)
